lauric acid metabolic process
Candida albicans SC5314, Gene Ontology annotations

The chemical reactions and pathways involving lauric acid, a fatty acid with the formula CH3(CH2)10COOH. Derived from vegetable sources.

Identifier: GO:0048252
Synonyms: lauric acid metabolism; n-dodecanoic acid metabolic process; n-dodecanoic acid metabolism
Parent terms: is a medium-chain fatty acid metabolic process
Aspect: biological process
Evidence codes: IMP mutant phenotype

Genes annotated directly (1):
- ALK8 (Alk8p): acts upstream of or within, IMP PMID:11536334
